L-cysteine catabolic process
Candida albicans SC5314, Gene Ontology annotations

The chemical reactions and pathways resulting in the breakdown of L-cysteine.

Identifier: GO:0019448
Synonyms: L-cysteine breakdown; L-cysteine catabolism; L-cysteine degradation
Parent terms: is a sulfur amino acid catabolic process; is a amino acid catabolic process; is a proteinogenic amino acid catabolic process
Aspect: biological process
Evidence codes: IBA biological aspect of ancestor; IMP mutant phenotype

Genes annotated directly (1):
- CDG1 (Cdg1p): acts upstream of or within, IMP PMID:23417561 | involved in, IBA
